Disease: autosomal recessive chronic granulomatous disease 1
Species: Homo sapiens
Database: Alliance of Genome Resources disease annotations
Description: A chronic granulomatous disease characterized by autosomal recessive inheritance that has material basis in mutation in the NCF1 gene on chromosome 7q11.23.
Identifier: DOID:0070192
Synonyms: autosomal recessive chronic granulomatous disease cytochrome b-positive type I; CDG1; CGD1; CGD, autosomal recessive cytochrome B-positive, type I; chronic granulomatous disease due to deficiency of NCF-1; chronic granulomatous disease due to NCF1 deficiency
Parent terms: is a autosomal recessive disease; is a chronic granulomatous disease
Evidence codes: IAGP association of genotype and phenotype; IEA electronic annotation

Associated genes (3):
- NCF1C (neutrophil cytosolic factor 1C (pseudogene)): implicated via orthology, IEA based on Ncf1 (Mmu)
- NCF1 (neutrophil cytosolic factor 1): implicated via orthology, IEA based on Ncf1 (Mmu) | implicated, IAGP
- NCF1B (neutrophil cytosolic factor 1B (pseudogene)): implicated via orthology, IEA based on Ncf1 (Mmu)
